GOBP_INTERLEUKIN_12_PRODUCTION
Homo sapiens, MSigDB 2026.2.Hs, GO biological process

interleukin-12 production

Exact source: GO:0032615

Members (53):
- AGER (advanced glycosylation end-product specific receptor)
- ARRB2 (arrestin beta 2)
- C1QBP (complement C1q binding protein)
- CCL19 (C-C motif chemokine ligand 19)
- CCR7 (C-C motif chemokine receptor 7)
- CD40LG (CD40 ligand)
- CD47 (CD47 molecule)
- CLEC7A (C-type lectin domain containing 7A)
- CMKLR1 (chemerin chemokine-like receptor 1)
- DEFB124 (defensin beta 124)
- FOXP1 (forkhead box P1)
- HLA-B (major histocompatibility complex, class I, B)
- HLA-G (major histocompatibility complex, class I, G)
- HMGB1 (high mobility group box 1)
- HSPD1 (heat shock protein family D (Hsp60) member 1)
- IFNG (interferon gamma)
- IL10 (interleukin 10)
- IL12B (interleukin 12B)
- IL16 (interleukin 16)
- IL17A (interleukin 17A)
- IL23A (interleukin 23 subunit alpha)
- IL23R (interleukin 23 receptor)
- IRAK3 (interleukin 1 receptor associated kinase 3)
- IRF5 (interferon regulatory factor 5)
- ISL1 (ISL LIM homeobox 1)
- JAK3 (Janus kinase 3)
- LAPTM5 (lysosomal protein transmembrane 5)
- LEP (leptin)
- LGALS9 (galectin 9)
- LILRA5 (leukocyte immunoglobulin like receptor A5)
- LILRB1 (leukocyte immunoglobulin like receptor B1)
- LTB (lymphotoxin beta)
- MAPK11 (mitogen-activated protein kinase 11)
- MAPK14 (mitogen-activated protein kinase 14)
- MAST2 (microtubule associated serine/threonine kinase 2)
- MDK (midkine)
- MEFV (MEFV innate immunity regulator, pyrin)
- MIR21 (microRNA 21)
- PIBF1 (progesterone immunomodulatory binding factor 1)
- PLCB1 (phospholipase C beta 1)
- PLCG2 (phospholipase C gamma 2)
- RIPK2 (receptor interacting serine/threonine kinase 2)
- SCIMP (SLP adaptor and CSK interacting membrane protein)
- SLAMF1 (signaling lymphocytic activation molecule family member 1)
- SYK (spleen associated tyrosine kinase)
- THBS1 (thrombospondin 1)
- TIGIT (T cell immunoreceptor with Ig and ITIM domains)
- TIRAP (TIR domain containing adaptor protein)
- TLR2 (toll like receptor 2)
- TLR3 (toll like receptor 3)
- TLR4 (toll like receptor 4)
- TLR9 (toll like receptor 9)
- TNFSF4 (TNF superfamily member 4)
